ZNF223 (zinc finger protein 223)
Homo sapiens, DoRothEA, low-confidence levels D and E

Confidence scale: A (highest, curated) to E (lowest, predicted from motifs or co-expression)

Confidence E, positive mode of regulation (13):
- ASTE1 (asteroid structure-specific endonuclease 1)
- CMTR2 (cap methyltransferase 2)
- FASTKD3 (FASTK mitochondrial RNA regulator 3)
- PGBD2 (piggyBac transposable element derived 2)
- PGBD4 (piggyBac transposable element derived 4)
- SNX15 (sorting nexin 15)
- ZNF112 (zinc finger protein 112)
- ZNF225 (zinc finger protein 225)
- ZNF396 (zinc finger protein 396)
- ZNF613 (zinc finger protein 613)
- ZNF701 (zinc finger protein 701)
- ZNF780A (zinc finger protein 780A)
- ZNF808 (zinc finger protein 808)
